Structure: atrial endocardium
Species: Danio rerio
Database: Alliance of Genome Resources curated wild-type expression
Description: Endocardium that is part of the atrium.
Identifier: ZFA:0001614
Parent terms: is a endocardium; part of atrium
Aspect: zebrafish anatomy

Genes expressed here (7):
- gata5 (GATA binding protein 5): (Pharyngula:Prim-5, RNA in situ) PMID:30337622
- aldh1a2 (aldehyde dehydrogenase 1 family, member A2): (Hatching:Long-pec, RNA in situ) PMID:20869435
- rxrab (retinoid x receptor, alpha b): (Hatching:Long-pec, RNA in situ) PMID:20869435
- esama (endothelial cell adhesion molecule a): (Pharyngula:Prim-5, RNA in situ) PMID:19504456
- nfatc1 (nuclear factor of activated T cells 1): (Pharyngula:Prim-5, RNA in situ) PMID:30337622; (Pharyngula:Prim-25, RNA in situ) PMID:30337622; 1 more
- cdh5 (cadherin 5): (Hatching:Long-pec, RNA in situ) PMID:23418350
- plcg1 (phospholipase C, gamma 1): (Larval:Protruding-mouth, immunohistochemistry) PMID:15998812
